cell proliferation in midbrain
Gallus gallus, Gene Ontology annotations

The multiplication or reproduction of cells, resulting in the expansion of a cell population in the midbrain.

Identifier: GO:0033278
Synonyms: cell proliferation in mesencephalon
Parent terms: is a neural precursor cell proliferation; part of midbrain development
Aspect: biological process
Evidence codes: IEA electronic annotation

Genes annotated directly (1):
- WNT2 (Wnt family member 2): involved in, IEA
